Gene list: CD8 T EFFECTORDN MEMORYDN NAIVEUP
Species: Homo sapiens
Database: SignatureDB (Staudt laboratory)

Genes (14):
- ACTN1
- AIF1
- CD248
- CEP170
- DHRS3
- FCHO1
- HYAL2
- IFNGR2
- KCTD12
- PLAG1
- PTPN6
- SNPH
- USP44
- ZNF510
